Gene list: MP_ABNORMAL_METOPIC_SUTURE_MORPHOLOGY
Species: Mus musculus
Database: MSigDB 2026.2.Mm, Mammalian Phenotype Ontology
Description: any structural anomaly of the dense, fibrous connective tissue joint between the frontal bones from the sagittal suture to the root of the nose; it is visible in neonates and juveniles, but it is frequently obliterated in some adult organisms; in mice and rats, the posterior frontal (PF) suture, situated between the frontal bones, is analogous to the human metopic suture; the anterior landmark for the PF suture is the jugum limitans; the posterior landmark for the PF suture is the bregma
Exact source: MP:0003842

Members (11):
- Fgfr3 (fibroblast growth factor receptor 3)
- Bmper (BMP-binding endothelial regulator)
- Msx1 (msh homeobox 1)
- Axin2 (axin 2)
- Ankrd11 (ankyrin repeat domain 11)
- Frem1 (Fras1 related extracellular matrix protein 1)
- Gli3 (GLI-Kruppel family member GLI3)
- Gsk3a (glycogen synthase kinase 3 alpha)
- Sh3pxd2b (SH3 and PX domains 2B)
- Itgb1bp1 (integrin beta 1 binding protein 1)
- Ehmt1 (euchromatic histone methyltransferase 1)
